Organism: Homo sapiens
Source: miEAA, miRTarBase mature

microRNAs (32):
- hsa-miR-887-5p
- hsa-miR-6785-5p
- hsa-miR-6513-5p
- hsa-miR-6788-5p
- hsa-miR-4796-3p
- hsa-miR-3681-5p
- hsa-miR-6883-5p
- hsa-miR-6089
- hsa-miR-3689a-3p
- hsa-miR-6849-5p
- hsa-miR-125b-2-3p
- hsa-miR-30b-3p
- hsa-miR-3913-5p
- hsa-miR-383-3p
- hsa-miR-450a-1-3p
- hsa-miR-3122
- hsa-miR-149-3p
- hsa-miR-3689c
- hsa-miR-1273h-5p
- hsa-miR-30c-1-3p
- hsa-miR-6780a-5p
- hsa-miR-7106-5p
- hsa-miR-513b-5p
- hsa-miR-7977
- hsa-miR-4457
- hsa-miR-3689b-3p
- hsa-miR-30c-2-3p
- hsa-miR-3974
- hsa-miR-624-3p
- hsa-miR-4728-5p
- hsa-miR-6799-5p
- hsa-miR-6779-5p

microRNA set: PJVK
